microRNA set: locomotor rhythm
Species: Homo sapiens
Database: miEAA, miRPathDB GO Biological process mature

microRNAs (11):
hsa-miR-103a-3p, hsa-miR-125a-5p, hsa-miR-128-3p, hsa-miR-144-3p, hsa-miR-181b-5p, hsa-miR-199a-3p, hsa-miR-200c-3p, hsa-miR-22-3p, hsa-miR-34a-3p, hsa-miR-429, hsa-miR-543
